resistance to chemicals: increased (CG-1521)
Saccharomyces cerevisiae S288C, Saccharomyces Genome Database phenotype annotations

Parent terms: is a resistance to chemicals: increased

Genes whose perturbation gives this phenotype (296):
- VPS17: null, systematic mutation set PMID:24968945
- MRPL17: null, systematic mutation set PMID:24968945
- VPS24: null, systematic mutation set PMID:24968945
- MET31: null, systematic mutation set PMID:24968945
- BDF1: null, systematic mutation set PMID:24968945
- MSA2: null, systematic mutation set PMID:24968945
- MRX16: null, systematic mutation set PMID:24968945
- GAT2: null, systematic mutation set PMID:24968945
- IKI3: null, systematic mutation set PMID:24968945
- TRM7: null, systematic mutation set PMID:24968945
- HAT2: null, systematic mutation set PMID:24968945
- ZEO1: null, systematic mutation set PMID:24968945
- CIN8: null, systematic mutation set PMID:24968945
- THI72: null, systematic mutation set PMID:24968945
- YPR039W: null, systematic mutation set PMID:24968945
- YPL150W: null, systematic mutation set PMID:24968945
- RTT101: null, systematic mutation set PMID:24968945
- ARG3: null, systematic mutation set PMID:24968945
- ELP2: null, systematic mutation set PMID:24968945
- YPT35: null, systematic mutation set PMID:24968945
- VPS64: null, systematic mutation set PMID:24968945
- IRC23: null, systematic mutation set PMID:24968945
- SLM5: null, systematic mutation set PMID:24968945
- NRP1: null, systematic mutation set PMID:24968945
- VPS8: null, systematic mutation set PMID:24968945
- MTC7: null, systematic mutation set PMID:24968945
- CAR1: null, systematic mutation set PMID:24968945
- RCO1: null, systematic mutation set PMID:24968945
- MDR1: null, systematic mutation set PMID:24968945
- TMA17: null, systematic mutation set PMID:24968945
- IRC8: null, systematic mutation set PMID:24968945
- VAM10: null, systematic mutation set PMID:24968945
- MRP10 (mitochondrial 37S ribosomal protein mS37 MRP10): null, systematic mutation set PMID:24968945
- LAC1: null, systematic mutation set PMID:24968945
- KIN4: null, systematic mutation set PMID:24968945
- LPP1: null, systematic mutation set PMID:24968945
- NSG1: null, systematic mutation set PMID:24968945
- CHO2 (phosphatidylethanolamine N-methyltransferase): null, systematic mutation set PMID:24968945
- GLR1: null, systematic mutation set PMID:24968945
- EAF3: null, systematic mutation set PMID:24968945
- YLL053C: null, systematic mutation set PMID:24968945
- TPK2: null, systematic mutation set PMID:24968945
- MAK10: null, systematic mutation set PMID:24968945
- ADK1: null, systematic mutation set PMID:24968945
- TVP18 (Tvp18p): null, systematic mutation set PMID:24968945
- HSP30: null, systematic mutation set PMID:24968945
- PRE9: null, systematic mutation set PMID:24968945
- SKI7: null, systematic mutation set PMID:24968945
- GPX2: null, systematic mutation set PMID:24968945
- TED1: null, systematic mutation set PMID:24968945
- MIL1: null, systematic mutation set PMID:24968945
- FMP40 (Fmp40p): null, systematic mutation set PMID:24968945
- FLC2: null, systematic mutation set PMID:24968945
- MRPL4: null, systematic mutation set PMID:24968945
- EXO1: null, systematic mutation set PMID:24968945
- NUT1: null, systematic mutation set PMID:24968945
- COQ1: null, systematic mutation set PMID:24968945
- MAK31: null, systematic mutation set PMID:24968945
- CAT5: null, systematic mutation set PMID:24968945
- RSA1: null, systematic mutation set PMID:24968945
- FRA1: null, systematic mutation set PMID:24968945
- VIP1: null, systematic mutation set PMID:24968945
- RPL13B: null, systematic mutation set PMID:24968945
- MSM1: null, systematic mutation set PMID:24968945
- RTT109: null, systematic mutation set PMID:24968945
- YBP2: null, systematic mutation set PMID:24968945
- MRPL32: null, systematic mutation set PMID:24968945
- ACE2 (DNA-binding transcription factor ACE2): null, systematic mutation set PMID:24968945
- RSM25: null, systematic mutation set PMID:24968945
- SIP2: null, systematic mutation set PMID:24968945
- HMG2 (hydroxymethylglutaryl-CoA reductase (NADPH) HMG2): null, systematic mutation set PMID:24968945
- YHL017W: null, systematic mutation set PMID:24968945
- SRB8: null, systematic mutation set PMID:24968945
- MRN1: null, systematic mutation set PMID:24968945
- VTA1: null, systematic mutation set PMID:24968945
- YLR402W: null, systematic mutation set PMID:24968945
- YNL120C: null, systematic mutation set PMID:24968945
- YAL056C-A: null, systematic mutation set PMID:24968945
- ELP3: null, systematic mutation set PMID:24968945
- MRPL51: null, systematic mutation set PMID:24968945
- SRX1 (sulfiredoxin): null, systematic mutation set PMID:24968945
- MRPL40: null, systematic mutation set PMID:24968945
- ZNF1: null, systematic mutation set PMID:24968945
- IDH1: null, systematic mutation set PMID:24968945
- PCP1: null, systematic mutation set PMID:24968945
- STE7: null, systematic mutation set PMID:24968945
- LDH1: null, systematic mutation set PMID:24968945
- ELP4: null, systematic mutation set PMID:24968945
- MET22: null, systematic mutation set PMID:24968945
- TRS85: null, systematic mutation set PMID:24968945
- GDS1: null, systematic mutation set PMID:24968945
- TVS1: null, systematic mutation set PMID:24968945
- EAP1: null, systematic mutation set PMID:24968945
- MSL1: null, systematic mutation set PMID:24968945
- RPL24B: null, systematic mutation set PMID:24968945
- DBP1: null, systematic mutation set PMID:24968945
- TDA3: null, systematic mutation set PMID:24968945
- COX5A: null, systematic mutation set PMID:24968945
- CSE2 (Cse2p): null, systematic mutation set PMID:24968945
- UBC13: null, systematic mutation set PMID:24968945
- SSN2 (Ssn2p): null, systematic mutation set PMID:24968945
- GLN3: null, systematic mutation set PMID:24968945
- LRP1: null, systematic mutation set PMID:24968945
- SAC7: null, systematic mutation set PMID:24968945
- IMG2 (mitochondrial 54S ribosomal protein mL49 IMG2): null, systematic mutation set PMID:24968945
- SAP155: null, systematic mutation set PMID:24968945
- HMS1 (Hms1p): null, systematic mutation set PMID:24968945
- ADO1: null, systematic mutation set PMID:24968945
- DID4: null, systematic mutation set PMID:24968945
- GPB1: null, systematic mutation set PMID:24968945
- ADH1: null, systematic mutation set PMID:24968945
- ADH2: null, systematic mutation set PMID:24968945
- SPO12: null, systematic mutation set PMID:24968945
- PPM1: null, systematic mutation set PMID:24968945
- CLN3: null, systematic mutation set PMID:24968945
- PUF3: null, systematic mutation set PMID:24968945
- OCT1: null, systematic mutation set PMID:24968945
- RPL37A: null, systematic mutation set PMID:24968945
- PHO13: null, systematic mutation set PMID:24968945
- KTI12: null, systematic mutation set PMID:24968945
- RPS6A: null, systematic mutation set PMID:24968945
- MBA1 (Mba1p): null, systematic mutation set PMID:24968945
- COX5B: null, systematic mutation set PMID:24968945
- YPR050C: null, systematic mutation set PMID:24968945
- TYW1 (putative tRNA 4-demethylwyosine synthase): null, systematic mutation set PMID:24968945
- RPN10: null, systematic mutation set PMID:24968945
- LYP1: null, systematic mutation set PMID:24968945
- YKR073C: null, systematic mutation set PMID:24968945
- MRP51 (mitochondrial 37S ribosomal protein bS1m MRP51): null, systematic mutation set PMID:24968945
- MED1: null, systematic mutation set PMID:24968945
- CRZ1: null, systematic mutation set PMID:24968945
- QRI7: null, systematic mutation set PMID:24968945
- YGL214W: null, systematic mutation set PMID:24968945
- TNA1: null, systematic mutation set PMID:24968945
- TIP41: null, systematic mutation set PMID:24968945
- NAM7: null, systematic mutation set PMID:24968945
- IRC19: null, systematic mutation set PMID:24968945
- COQ4: null, systematic mutation set PMID:24968945
- YOR199W: null, systematic mutation set PMID:24968945
- TMA22 (Tma22p): null, systematic mutation set PMID:24968945
- HTA1 (histone H2A): null, systematic mutation set PMID:24968945
- KRE1: null, systematic mutation set PMID:24968945
- YJL027C: null, systematic mutation set PMID:24968945
- ARO10: null, systematic mutation set PMID:24968945
- YPT32: null, systematic mutation set PMID:24968945
- YNL319W: null, systematic mutation set PMID:24968945
- HXT10: null, systematic mutation set PMID:24968945
- VBA1: null, systematic mutation set PMID:24968945
- ROX1: null, systematic mutation set PMID:24968945
- FHN1: null, systematic mutation set PMID:24968945
- DOT5: null, systematic mutation set PMID:24968945
- PEX25: null, systematic mutation set PMID:24968945
- MSF1: null, systematic mutation set PMID:24968945
- NCS6: null, systematic mutation set PMID:24968945
- MIX14: null, systematic mutation set PMID:24968945
- POL32: null, systematic mutation set PMID:24968945
- BDH1: null, systematic mutation set PMID:24968945
- SWF1: null, systematic mutation set PMID:24968945
- UBR2: null, systematic mutation set PMID:24968945
- GCN20: null, systematic mutation set PMID:24968945
- SSN8: null, systematic mutation set PMID:24968945
- DPB4: null, systematic mutation set PMID:24968945
- CKA2: null, systematic mutation set PMID:24968945
- RPL16A: null, systematic mutation set PMID:24968945
- HCR1: null, systematic mutation set PMID:24968945
- POG1: null, systematic mutation set PMID:24968945
- MNL2 (putative mannosidase MNL2): null, systematic mutation set PMID:24968945
- SFT2: null, systematic mutation set PMID:24968945
- APJ1: null, systematic mutation set PMID:24968945
- HMS2: null, systematic mutation set PMID:24968945
- MDV1: null, systematic mutation set PMID:24968945
- GSY1: null, systematic mutation set PMID:24968945
- VPS29: null, systematic mutation set PMID:24968945
- COG5: null, systematic mutation set PMID:24968945
- ELP6: null, systematic mutation set PMID:24968945
- LSB5: null, systematic mutation set PMID:24968945
- BNA7: null, systematic mutation set PMID:24968945
- PTM1: null, systematic mutation set PMID:24968945
- SCW10 (putative family 17 glucosidase): null, systematic mutation set PMID:24968945
- YAL045C: null, systematic mutation set PMID:24968945
- YPL102C: null, systematic mutation set PMID:24968945
- ASF1 (nucleosome assembly factor ASF1): null, systematic mutation set PMID:24968945
- UPF3: null, systematic mutation set PMID:24968945
- YPS7: null, systematic mutation set PMID:24968945
- NUP133: null, systematic mutation set PMID:24968945
- TMN2: null, systematic mutation set PMID:24968945
- ALP1 (arginine permease ALP1): null, systematic mutation set PMID:24968945
- RTC2: null, systematic mutation set PMID:24968945
- YKL053W: null, systematic mutation set PMID:24968945
- CYS4: null, systematic mutation set PMID:24968945
- OYE2: null, systematic mutation set PMID:24968945
- NEW1 (New1p): null, systematic mutation set PMID:24968945
- TRS65: null, systematic mutation set PMID:24968945
- SWS2: null, systematic mutation set PMID:24968945
- MUB1: null, systematic mutation set PMID:24968945
- SNL1: null, systematic mutation set PMID:24968945
- VPS30: null, systematic mutation set PMID:24968945
- YLR358C: null, systematic mutation set PMID:24968945
- BUD4: null, systematic mutation set PMID:24968945
- PBA1: null, systematic mutation set PMID:24968945
- LDB17: null, systematic mutation set PMID:24968945
- MAK3: null, systematic mutation set PMID:24968945
- MRX18: null, systematic mutation set PMID:24968945
- TDH1: null, systematic mutation set PMID:24968945
- PHO87: null, systematic mutation set PMID:24968945
- BUD14: null, systematic mutation set PMID:24968945
- UBP2: null, systematic mutation set PMID:24968945
- IMP21 (Imp21p): null, systematic mutation set PMID:24968945
- MAG2: null, systematic mutation set PMID:24968945
- NTG1: null, systematic mutation set PMID:24968945
- RFX1: null, systematic mutation set PMID:24968945
- YBR144C (uncharacterized protein): null, systematic mutation set PMID:24968945
- DOC1: null, systematic mutation set PMID:24968945
- GAL11: null, systematic mutation set PMID:24968945
- VPS27: null, systematic mutation set PMID:24968945
- ZDS1: null, systematic mutation set PMID:24968945
- DMO2: null, systematic mutation set PMID:24968945
- COS10: null, systematic mutation set PMID:24968945
- GSH1: null, systematic mutation set PMID:24968945
- ATS1: null, systematic mutation set PMID:24968945
- GSH2: null, systematic mutation set PMID:24968945
- MLS1: null, systematic mutation set PMID:24968945
- GND1: null, systematic mutation set PMID:24968945
- VPS74: null, systematic mutation set PMID:24968945
- COQ2: null, systematic mutation set PMID:24968945
- YLR184W: null, systematic mutation set PMID:24968945
- COQ9: null, systematic mutation set PMID:24968945
- DIE2 (dolichyl-P-Glc:Glc(2)Man(9)GlcNAc(2)-PP-dolichol alpha-1,2- glucosyltransferase): null, systematic mutation set PMID:24968945
- VPS5: null, systematic mutation set PMID:24968945
- INP51: null, systematic mutation set PMID:24968945
- UBA4: null, systematic mutation set PMID:24968945
- CPR1: null, systematic mutation set PMID:24968945
- PAC10: null, systematic mutation set PMID:24968945
- KSP1 (putative serine/threonine protein kinase KSP1): null, systematic mutation set PMID:24968945
- MSK1 (lysine--tRNA ligase MSK1): null, systematic mutation set PMID:24968945
- SKI8: null, systematic mutation set PMID:24968945
- MRPL8: null, systematic mutation set PMID:24968945
- SCY1: null, systematic mutation set PMID:24968945
- URM1: null, systematic mutation set PMID:24968945
- KEX1: null, systematic mutation set PMID:24968945
- HHY1: null, systematic mutation set PMID:24968945
- RPL27A: null, systematic mutation set PMID:24968945
- RAS2: null, systematic mutation set PMID:24968945
- YGR017W: null, systematic mutation set PMID:24968945
- RUP1: null, systematic mutation set PMID:24968945
- VAC8: null, systematic mutation set PMID:24968945
- SFP1: null, systematic mutation set PMID:24968945
- YER119C-A: null, systematic mutation set PMID:24968945
- YNR005C: null, systematic mutation set PMID:24968945
- EDC3: null, systematic mutation set PMID:24968945
- CQD1: null, systematic mutation set PMID:24968945
- BNA3: null, systematic mutation set PMID:24968945
- SPR3 (septin SPR3): null, systematic mutation set PMID:24968945
- YLR225C: null, systematic mutation set PMID:24968945
- PMT6: null, systematic mutation set PMID:24968945
- PRM4: null, systematic mutation set PMID:24968945
- ENB1: null, systematic mutation set PMID:24968945
- ESC2: null, systematic mutation set PMID:24968945
- NAT4: null, systematic mutation set PMID:24968945
- DID2: null, systematic mutation set PMID:24968945
- VPS60: null, systematic mutation set PMID:24968945
- IWR1: null, systematic mutation set PMID:24968945
- MGR1: null, systematic mutation set PMID:24968945
- CWC15: null, systematic mutation set PMID:24968945
- RTS1: null, systematic mutation set PMID:24968945
- MPF1: null, systematic mutation set PMID:24968945
- ARO3: null, systematic mutation set PMID:24968945
- NCS2: null, systematic mutation set PMID:24968945
- YMR075C-A: null, systematic mutation set PMID:24968945
- RPP1A: null, systematic mutation set PMID:24968945
- PEP8: null, systematic mutation set PMID:24968945
- COQ5: null, systematic mutation set PMID:24968945
- ARN2: null, systematic mutation set PMID:24968945
- RRM3: null, systematic mutation set PMID:24968945
- NSR1: null, systematic mutation set PMID:24968945
- PXL1: null, systematic mutation set PMID:24968945
- BSD2 (Bsd2p): null, systematic mutation set PMID:24968945
- CYK3: null, systematic mutation set PMID:24968945
- SIR1: null, systematic mutation set PMID:24968945
- DLS1: null, systematic mutation set PMID:24968945
- YDR442W: null, systematic mutation set PMID:24968945
- YLR108C: null, systematic mutation set PMID:24968945
- YLR217W: null, systematic mutation set PMID:24968945
- ENT5: null, systematic mutation set PMID:24968945
- SNI445: null, systematic mutation set PMID:24968945
- CYS3: null, systematic mutation set PMID:24968945
- SCS2: null, systematic mutation set PMID:24968945
- CKA1: null, systematic mutation set PMID:24968945
- ELM1: null, systematic mutation set PMID:24968945
- ALG5: null, systematic mutation set PMID:24968945
- MSR1: null, systematic mutation set PMID:24968945
- YLR202C: null, systematic mutation set PMID:24968945
- YJL064W: null, systematic mutation set PMID:24968945
- YOL085C: null, systematic mutation set PMID:24968945
- SRB2: null, systematic mutation set PMID:24968945
- YEL014C: null, systematic mutation set PMID:24968945
